Organism: Mus musculus
Source: Alliance of Genome Resources curated wild-type expression
Aspect: anatomical structure

Genes expressed here (43):
- Fam3c (FAM3 metabolism regulating signaling molecule C): (TS28, immunohistochemistry) PMID:27256505
- Npy1r (neuropeptide Y receptor Y1): (TS28, RNA in situ) PMID:9722158
- Hivep2 (human immunodeficiency virus type I enhancer binding protein 2): (TS28, RNA in situ) PMID:14624490
- Slc30a3 (solute carrier family 30 (zinc transporter), member 3): (TS28, RNA in situ) PMID:12401442
- Gnao1 (guanine nucleotide binding protein, alpha O): (TS28, immunohistochemistry) PMID:18729205
- Bsg (basigin): (TS28, RNA in situ) PMID:9572580
- Lrrk2 (leucine-rich repeat kinase 2): (TS28, RNA in situ) PMID:20403420
- Tafa1 (TAFA chemokine like family member 1): (TS28, knock-in reporter) PMID:32123192
- Lmo3 (LIM domain only 3): (TS28, RNA in situ) PMID:24723342; (TS27, RNA in situ) PMID:24723342
- Npy (neuropeptide Y): (TS27, immunohistochemistry) PMID:19177517; (TS28, immunohistochemistry) PMID:19177517
- Tspyl2 (TSPY-like 2): (TS28, western) PMID:21576927; (TS28, immunohistochemistry) PMID:21576927
- Slc17a5 (solute carrier family 17 (anion/sugar transporter), member 5): (TS28, immunohistochemistry) PMID:16023578
- Etv1 (ets variant 1): (TS28, RNA in situ) PMID:24723342
- Dmrt2 (doublesex and mab-3 related transcription factor 2): (TS28, RNA in situ) PMID:41630050
- C1ql3 (C1q-like 3): (TS28, RNA in situ) PMID:20525073
- Elmo3 (engulfment and cell motility 3): (TS28, RNA in situ) PMID:31521773
- Slc6a1 (solute carrier family 6 (neurotransmitter transporter, GABA), member 1): (TS27, immunohistochemistry) PMID:21382352; (TS28, immunohistochemistry) PMID:21382352
- Rack1 (receptor for activated C kinase 1): (TS28, immunohistochemistry) PMID:16414032
- Sst (somatostatin): (TS27, immunohistochemistry) PMID:19177517; (TS28, immunohistochemistry) PMID:19177517
- Elmo1 (engulfment and cell motility 1): (TS28, RNA in situ) PMID:31521773
- Adam11 (a disintegrin and metallopeptidase domain 11): (TS28, RNA in situ) PMID:12088751
- Pls3 (plastin 3 (T-isoform)): (TS28, RNA in situ) PMID:21862448
- Nexmif (neurite extension and migration factor): (TS28, immunohistochemistry) PMID:22531377
- Flt3 (FMS-like tyrosine kinase 3): (TS28, RNA in situ) PMID:7917833
- Gpr26 (G protein-coupled receptor 26): (TS28, RNA in situ) PMID:17363172
- Fezf2 (Fez family zinc finger 2): (TS28, knock-in reporter) PMID:34663958
- Gpr155 (G protein-coupled receptor 155): (TS28, RNA in situ) PMID:20537985
- Bst1 (bone marrow stromal cell antigen 1): (TS28, immunohistochemistry) PMID:28340569
- Scgn (secretagogin, EF-hand calcium binding protein): (TS27, immunohistochemistry) PMID:20529129
- Lsamp (limbic system-associated membrane protein): (TS28, RNA in situ) PMID:24633737
- Npy2r (neuropeptide Y receptor Y2): (TS28, RNA in situ) PMID:9722158
- Gad1 (glutamate decarboxylase 1): (TS28, knock-in reporter) PMID:20529129
- Cdh12 (cadherin 12): (TS27, RNA in situ) PMID:20723620
- Nwd1 (NACHT and WD repeat domain containing 1): (TS28, immunohistochemistry) PMID:30004576
- Epha5 (Eph receptor A5): (TS28, RNA in situ) PMID:19326470; (TS28, knock-in reporter) PMID:19326470; 1 more
- Gprin1 (G protein-regulated inducer of neurite outgrowth 1): (TS28, immunohistochemistry) PMID:18729205; (TS28, RNA in situ) PMID:18729205
- Elmo2 (engulfment and cell motility 2): (TS28, RNA in situ) PMID:31521773
- Wfs1 (wolframin ER transmembrane glycoprotein): (TS28, RNA in situ) PMID:24694561; (TS27, RNA in situ) PMID:24694561
- Lztr1 (leucine-zipper-like transcriptional regulator, 1): (TS28, RNA in situ) PMID:34222248
- Cdh22 (cadherin 22): (TS27, RNA in situ) PMID:20723620
- Cntn6 (contactin 6): (TS28, RNA in situ) PMID:10717476; (TS27, RNA in situ) PMID:10717476
- Tbr1 (T-box brain transcription factor 1): (TS27, immunohistochemistry) PMID:24723342; (TS28, RNA in situ) PMID:24723342
- Grin2b (glutamate receptor, ionotropic, NMDA2B (epsilon 2)): (TS28, western) PMID:21576927

Structure: basolateral amygdaloid nucleus
Identifier: EMAPA:35167
Parent terms: is a amygdaloid nucleus; part of amygdala
